Curated Gene Ontology annotations of one organism
Evidence codes: EXP inferred from experiment; IDA direct assay; IMP mutant phenotype; IPI physical interaction; ISS sequence or structural similarity; TAS traceable author statement

L-methionine cycle (biological process, GO:0033353)
- tyrB (Tyrosine aminotransferase): involved in, IDA PMID:10074065

aerobactin transport (biological process, GO:0019271)
- iutA (Ferric aerobactin receptor): involved in, ISS

antibiotic catabolic process (biological process, GO:0017001)
- blaNDM-1 (Metallo-beta-lactamase type 2): involved in, IDA PMID:19770275

nitrogen fixation (biological process, GO:0009399)
- nifL (Nitrogen fixation regulatory protein): involved in, IDA PMID:11907678

pentose-phosphate shunt (biological process, GO:0006098)
- gnd (6-phosphogluconate dehydrogenase, decarboxylating): involved in, ISS

regulation of DNA-templated transcription (biological process, GO:0006355)
- ntrC (DNA-binding transcriptional regulator NtrC): involved in, IMP PMID:2041769

response to antibiotic (biological process, GO:0046677)
- rmtG (16S rRNA (guanine(1405)-N(7))-methyltransferase): involved in, TAS
- rmtC (16S rRNA (guanine(1405)-N(7))-methyltransferase): involved in, TAS
- rmtH (16S rRNA (guanine(1405)-N(7))-methyltransferase): involved in, TAS
- blaSHV-12 (Beta-lactamase): involved in, TAS
- KPC-2 (Carbapenem-hydrolyzing beta-lactamase KPC-2): involved in, TAS
- armA (16S rRNA (guanine(1405)-N(7))-methyltransferase): involved in, TAS
- bla (Beta-lactamase SHV-1): involved in, TAS
- aacA4 (Aminoglycoside N(6')-acetyltransferase type 1): involved in, IMP PMID:2841303
- rmtF (16S rRNA (guanine(1405)-N(7))-methyltransferase): involved in, TAS
- rmtD (16S rRNA (guanine(1405)-N(7))-methyltransferase): involved in, TAS

symbiont-mediated suppression of host toll-like receptor signaling pathway (biological process, GO:0039722)
- ompA (Outer membrane protein A): involved in, EXP PMID:21278256

urate catabolic process (biological process, GO:0019628)
- hpxO (FAD-dependent urate hydroxylase): involved in, ISS

1,3-propanediol dehydrogenase activity (molecular function, GO:0047516)
- dhaT (1,3-propanediol dehydrogenase): enables, ISS

FAD binding (molecular function, GO:0071949)
- hpxO: enables, ISS

FAD-dependent urate hydroxylase activity (molecular function, GO:0102099)
- hpxO: enables, ISS

NAD binding (molecular function, GO:0051287)
- gap (Glyceraldehyde-3-phosphate dehydrogenase): enables, ISS

aminoglycoside 2''-nucleotidyltransferase activity (molecular function, GO:0008871)
- aadB (2''-aminoglycoside nucleotidyltransferase): enables, EXP PMID:2850441; enables, ISS

aminoglycoside 3''-adenylyltransferase activity (molecular function, GO:0009012)
- aadA (Aminoglycoside (3'') (9) adenylyltransferase): enables, ISS

aspartic-type endopeptidase activity (molecular function, GO:0004190)
- pulO (Prepilin leader peptidase/N-methyltransferase): enables, ISS

beta-lactamase activity (molecular function, GO:0008800)
- blaCMY-1 (Beta-lactamase CMY-1): enables, EXP PMID:16189104
- blaSHV-12: enables, TAS
- blaVIM-26 (beta-lactamase): enables, IDA PMID:25601024
- KPC-2: enables, TAS; enables, EXP PMID:11257029; enables, EXP PMID:33257320
- OXA-48 (Beta-lactamase OXA-48): enables, EXP PMID:19477418; enables, EXP PMID:14693513; enables, EXP PMID:27073009
- blaGES-5 (Beta-lactamase GES-5): enables, EXP PMID:20696873; enables, EXP PMID:27590339
- ges-1 (Beta-lactamase GES-1): enables, EXP PMID:10681329; enables, EXP PMID:12936982; enables, EXP PMID:20696873
- bla: enables, TAS; enables, EXP PMID:19351161; enables, EXP PMID:22908166
- blaCMY-2 (Beta-lactamase CMY-2): enables, EXP PMID:28665771; enables, EXP PMID:16189104; enables, EXP PMID:23318801
- blaNDM-1: enables, IDA PMID:19770275

cysteine desulfurase activity (molecular function, GO:0031071)
- nifS (Cysteine desulfurase): enables, ISS

fructokinase activity (molecular function, GO:0008865)
- scrK (Fructokinase): enables, EXP PMID:1809835

glyceraldehyde-3-phosphate dehydrogenase (NAD+) (phosphorylating) activity (molecular function, GO:0004365)
- gap: enables, ISS

identical protein binding (molecular function, GO:0042802)
- pulD (Secretin PulD): enables, IPI with UniProtKB:P15644 PMID:17082772

maltose-6'-phosphate glucosidase activity (molecular function, GO:0050081)
- aglB (6-phospho-alpha-glucosidase): enables, IDA PMID:11473129

nitrogenase activity (molecular function, GO:0016163)
- nifZ (Protein NifZ): enables, IMP PMID:2643516

oxidoreductase activity, acting on paired donors, with incorporation or reduction of molecular oxygen, NAD(P)H as one donor, and incorporation of one atom of oxygen (molecular function, GO:0016709)
- hpxO: enables, ISS

phosphogluconate dehydrogenase (decarboxylating) activity (molecular function, GO:0004616)
- gnd: enables, ISS

protein binding (molecular function, GO:0005515)
- rmpA2 (RmpA2): enables, IPI with UniProtKB:Q8GM84 PMID:20382770
- nifL: enables, IPI with UniProtKB:Q9ZA65 PMID:19016838
- nifA (Nif-specific regulatory protein): enables, IPI with UniProtKB:Q9ZA65 PMID:19016838
- glnK (PII-like nitrogen regulatory protein): enables, IPI with UniProtKB:P03027 PMID:19016838; enables, IPI with UniProtKB:P06772 PMID:19016838

protein-exporting ATPase activity (molecular function, GO:0008564)
- pulE (Type II secretion system protein E): enables, ISS

rRNA methyltransferase activity (molecular function, GO:0008649)
- rmtG: enables, TAS
- rmtC: enables, TAS
- rmtH: enables, TAS
- armA: enables, TAS
- rmtF: enables, TAS
- rmtD: enables, TAS

uridine phosphorylase activity (molecular function, GO:0004850)
- udp (Uridine phosphorylase): enables, ISS

zinc ion binding (molecular function, GO:0008270)
- blaNDM-1: enables, IDA PMID:22713171; enables, IDA PMID:25815530

cell outer membrane (cellular component, GO:0009279)
- mrkD (Fimbria adhesin protein): located in, TAS
- tsx (Nucleoside-specific channel-forming protein Tsx): located in, EXP PMID:9043137
- pulD: located in, EXP PMID:2677007

cytoplasm (cellular component, GO:0005737)
- ntrC: located in, ISS
- udp: located in, ISS
- atsB (Serine-type anaerobic sulfatase-maturating enzyme): located in, EXP PMID:12419807

cytosol (cellular component, GO:0005829)
- rmtG: located in, TAS
- rmtC: located in, TAS
- rmtH: located in, TAS
- blaSHV-12: located in, TAS
- KPC-2: located in, TAS
- armA: located in, TAS
- bla: located in, TAS
- rmtF: located in, TAS
- rmtD: located in, TAS

extracellular region (cellular component, GO:0005576)
- blaGES-5: located in, ISS

plasma membrane (cellular component, GO:0005886)
- pulH (Type II secretion system protein H): located in, ISS
- melB (Melibiose permease): located in, ISS
- pulJ (Type II secretion system protein J): located in, ISS
- mtlA (PTS system mannitol-specific EIICBA component): located in, ISS
- lacY (Lactose permease): located in, ISS
- pulI (Type II secretion system protein I): located in, ISS
- pulE: located in, ISS
- pulM (Type II secretion system protein M): located in, ISS
- plaP (Probable low-affinity putrescine importer PlaP): located in, ISS
- pulK (Type II secretion system protein K): located in, ISS
- pulO: located in, ISS
- pulG (Type II secretion system core protein G): located in, ISS
- pulL (Type II secretion system protein L): located in, ISS
- citS (Citrate/sodium symporter): located in, EXP PMID:10825453; located in, EXP PMID:8810332; located in, EXP PMID:28566738
- mceB (Microcin E492 immunity protein): located in, EXP PMID:9864332

Organism: Klebsiella pneumoniae
